Organism: Schizosaccharomyces pombe
Source: Gene Ontology annotations
Aspect: molecular function
Evidence codes: IBA biological aspect of ancestor; IEA electronic annotation; ISS sequence or structural similarity

Genes annotated directly (1):
- erg8: enables, IEA; ISS; IBA

GO term: phosphomevalonate kinase activity
Catalysis of the reaction: (R)-5-phosphomevalonate + ATP = (R)-5-diphosphomevalonate + ADP + H+.
Identifier: GO:0004631
Parent terms: is a kinase activity; is a phosphotransferase activity, phosphate group as acceptor
